Curated Gene Ontology annotations of one organism
Evidence codes: ISS sequence or structural similarity

3'-5' DNA helicase activity (molecular function, GO:0043138)
- P13894 (Large T antigen): enables, ISS

ATP hydrolysis activity (molecular function, GO:0016887)
- P13894: enables, ISS

Organism: Gammapolyomavirus avis
